Bilateria
Rattus norvegicus, miEAA, MirGeneDB node locus precursor

microRNAs (7):
rno-mir-182, rno-mir-96, rno-mir-31a, rno-mir-183, rno-mir-375, rno-mir-210, rno-mir-184
